# pyrophosphatase activity

Organism: Homo sapiens
Source: miEAA, miRPathDB GO Molecular function mature

microRNAs (32):
hsa-miR-193b-3p, hsa-miR-126-3p, hsa-miR-208a-3p, hsa-miR-744-5p, hsa-miR-331-3p, hsa-miR-92a-3p, hsa-miR-99a-5p, hsa-miR-19a-3p, hsa-miR-324-5p, hsa-miR-615-3p, hsa-miR-215-5p, hsa-miR-3692-3p, hsa-miR-186-5p, hsa-miR-100-5p, hsa-miR-1-3p, hsa-miR-877-3p, hsa-let-7c-3p, hsa-miR-324-3p, hsa-miR-208b-3p, hsa-miR-2909, hsa-miR-16-5p, hsa-let-7b-5p, hsa-miR-1296-5p, hsa-miR-199a-5p, hsa-miR-18a-5p,
hsa-miR-21-5p, hsa-miR-200b-3p, hsa-miR-214-3p, hsa-miR-155-3p, hsa-miR-203a-3p, hsa-miR-192-5p, hsa-miR-31-5p
